Organism: Homo sapiens
Source: Orphanet rare diseases and associated genes

Associated genes (1):
- IDH2 (isocitrate dehydrogenase (NADP(+)) 2): biomarker tested, PMID:19228619 PMID:19554337 PMID:23109653

Disease: Fibrillary astrocytoma
Identifier: ORPHA:251601
Parent terms: is a Diffuse astrocytoma
